Organism: Mus musculus
Source: Gene Ontology annotations
Aspect: biological process
Evidence codes: IEA electronic annotation; IMP mutant phenotype

Genes annotated directly (5):
- Nrp1 (neuropilin 1): involved in, IMP (results in morphogenesis of mandibular nerve; results in morphogenesis of maxillary nerve; results in morphogenesis of ophthalmic nerve) PMID:18804103
- Plxna3 (plexin A3): involved in, IMP (results in morphogenesis of ophthalmic nerve) PMID:18804103; IEA
- Plxna4 (plexin A4): involved in, IMP (results in morphogenesis of mandibular nerve; results in morphogenesis of maxillary nerve; results in morphogenesis of ophthalmic nerve) PMID:18804103; IEA
- Sema3a (sema domain, immunoglobulin domain (Ig), short basic domain, secreted, (semaphorin) 3A): involved in, IMP (results in morphogenesis of mandibular nerve; results in morphogenesis of maxillary nerve; results in morphogenesis of ophthalmic nerve) PMID:18804103
- Sema3f (sema domain, immunoglobulin domain (Ig), short basic domain, secreted, (semaphorin) 3F): involved in, IMP (results in morphogenesis of ophthalmic nerve) PMID:18804103

GO term: trigeminal nerve structural organization
The process that contributes to the act of creating the structural organization of the oculomotor nerve. This process pertains to the physical shaping of a rudimentary structure. The trigeminal nerve is composed of three large branches. They are the ophthalmic (V1, sensory), maxillary (V2, sensory) and mandibular (V3, motor and sensory) branches. The sensory ophthalmic branch travels through the superior orbital fissure and passes through the orbit to reach the skin of the forehead and top of the head. The maxillary nerve contains sensory branches that reach the pterygopalatine fossa via the inferior orbital fissure (face, cheek and upper teeth) and pterygopalatine canal (soft and hard palate, nasal cavity and pharynx). The motor part of the mandibular branch is distributed to the muscles of mastication, the mylohyoid muscle and the anterior belly of the digastric. The mandibular nerve also innervates the tensor veli palatini and tensor tympani muscles. The sensory part of the mandibular nerve is composed of branches that carry general sensory information from the mucous membranes of the mouth and cheek, anterior two-thirds of the tongue, lower teeth, skin of the lower jaw, side of the head and scalp and meninges of the anterior and middle cranial fossae.
Identifier: GO:0021637
Synonyms: trigeminal nerve structural organisation
Parent terms: is a cranial nerve structural organization; part of trigeminal nerve morphogenesis
